MP_ABNORMAL_CERVICAL_AXIS_MORPHOLOGY
Mus musculus, MSigDB 2026.2.Mm, Mammalian Phenotype Ontology

any structural anomaly of the second cervical vertebra (C2) which forms the pivot upon which the first cervical (atlas, C1) vertebra rotates

Exact source: MP:0004608

Members (34):
Cdk10, Col10a1, Fgfr1, Fstl1, Hoxb3, Hoxb4, Hoxd1, Hoxd3, Hoxd4, Hyal2, Kmt2a, Mbtd1, Mllt3, Mtf2, Nkx3-2, Pax1, Pcgf2, Phc2, Pkdcc, Psip1, Rai1, Rara, Rarb, Rarg, Ring1,
Sh3pxd2a, Shh, Ski, T, Tasp1, Tbx1, Tbx15, Tenm4, Wnt3a
